Relations of Homo sapiens AQR in curated interaction databases, through Pathway Commons

AQR interacts with AAR2 (BioGRID) [PMID 33961781]; ACTC1 (BioGRID) [PMID 30890647]; ADARB1 (BioGRID) [PMID 32433965]; ANG (IntAct) [PMID 28777577]; ATF1 (BioGRID) [PMID 29884807]; ATP6V1D (BioGRID) [PMID 33961781]; BCAS2 (IntAct/BioGRID) [PMID 28502770, 33961781]; BIRC3 (BioGRID) [PMID 30948266]; BMI1 (BioGRID) [PMID 24457600]; BRD4 (BioGRID) [PMID 32416067]; BUD31 (IntAct) [PMID 28502770]; C9orf78 (BioGRID) [PMID 35241646]; CASC3 (IntAct) [PMID 28502770]; CCDC12 (BioGRID) [PMID 33961781]; CD2BP2 (BioGRID) [PMID 28561026]; CD44 (IntAct/BioGRID) [PMID 28514442, 33961781]; CDC40 (IntAct) [PMID 28502770]; CDC5L (IntAct/BioGRID) [PMID 28502770, 29395067]; CDK8 (IntAct/BioGRID) [PMID 29568061]; CFTR (IntAct) [PMID 36012204]; CHD4 (BioGRID) [PMID 32744500]; CIT (BioGRID) [PMID 31586073]; CPSF6 (BioGRID) [PMID 35271311]; CRNKL1 (IntAct/BioGRID) [PMID 26344197, 28502770]; CWC15 (IntAct) [PMID 28502770].
AQR interacts with CWC22 (IntAct) [PMID 28502770]; DDX39B (BioGRID) [PMID 35271311]; DDX41 (IntAct) [PMID 25920683]; DHX15 (IntAct) [PMID 24304693]; DHX8 (IntAct/BioGRID) [PMID 26186194, 28502770, 28514442, 33961781]; DNAJC17 (BioGRID) [PMID 33961781]; DNAJC9 (BioGRID) [PMID 33957083]; DOT1L (BioGRID) [PMID 35850772]; DVL3 (IntAct/BioGRID) [PMID 28514442, 33961781]; EAPP (BioGRID) [PMID 28561026]; EEF1AKMT3 (BioGRID) [PMID 33961781]; EFTUD2 (IntAct/BioGRID) [PMID 28502770, 33961781]; EIF4A3 (IntAct/BioGRID) [PMID 23084401, 28502770, 29395067]; ELAVL2 (IntAct/BioGRID) [PMID 28514442, 33961781]; ESR1 (IntAct/BioGRID) [PMID 31527615]; ESR2 (BioGRID) [PMID 29509190]; EZH2 (BioGRID) [PMID 27634302]; FUS (BioGRID) [PMID 29884807]; FZR1 (BioGRID) [PMID 33306668]; GCFC2 (IntAct) [PMID 24304693]; H3C1 (IntAct/BioGRID) [PMID 29568061]; H3C10 (IntAct/BioGRID) [PMID 29568061]; H3C11 (IntAct/BioGRID) [PMID 29568061]; H3C12 (IntAct/BioGRID) [PMID 29568061]; H3C2 (IntAct/BioGRID) [PMID 29568061].
AQR interacts with H3C3 (IntAct/BioGRID) [PMID 29568061]; H3C4 (IntAct/BioGRID) [PMID 29568061]; H3C6 (IntAct/BioGRID) [PMID 29568061]; H3C7 (IntAct/BioGRID) [PMID 29568061]; H3C8 (IntAct/BioGRID) [PMID 29568061]; HERC2 (BioGRID) [PMID 29511261]; HNRNPA1 (IntAct/BioGRID) [PMID 22446626]; HNRNPC (BioGRID) [PMID 33961781]; HNRNPCL1 (BioGRID) [PMID 33961781]; HNRNPCL2 (BioGRID) [PMID 33961781]; HNRNPUL2 (BioGRID) [PMID 33961781]; ILF2 (BioGRID) [PMID 33961781]; ISY1 (IntAct/DIP/BioGRID) [PMID 24981860, 25599396, 26344197, 33961781]; KDF1 (BioGRID) [PMID 32239614]; KIAA1143 (IntAct/BioGRID) [PMID 28514442, 33961781]; LGR4 (BioGRID) [PMID 24639526]; LMNB1 (BioGRID) [PMID 35271311]; LSM2 (BioGRID) [PMID 29395067]; MAGOH (IntAct/BioGRID) [PMID 23084401]; MAGOHB (IntAct) [PMID 28502770]; MAP1LC3B (BioGRID) [PMID 33545068]; MAPK6 (BioGRID) [PMID 26972000]; MEN1 (BioGRID) [PMID 35850772]; MIR1-1 (BioGRID) [PMID 28431233]; MIR106A (BioGRID) [PMID 28431233].
AQR interacts with MIR106B (BioGRID) [PMID 28431233]; MIR107 (BioGRID) [PMID 28431233]; MIR128-2 (BioGRID) [PMID 28431233]; MIR145 (BioGRID) [PMID 28431233]; MIR15B (BioGRID) [PMID 28431233]; MIR199A2 (BioGRID) [PMID 28431233]; MIR19B1 (BioGRID) [PMID 28431233]; MIR19B2 (BioGRID) [PMID 28431233]; MIR200B (BioGRID) [PMID 28431233]; MIR200C (BioGRID) [PMID 28431233]; MIR205 (BioGRID) [PMID 28431233]; MIR206 (BioGRID) [PMID 28431233]; MIR20B (BioGRID) [PMID 28431233]; MIR214 (BioGRID) [PMID 28431233]; MIR221 (BioGRID) [PMID 28431233]; MIR222 (BioGRID) [PMID 28431233]; MIR25 (BioGRID) [PMID 28431233]; MIR29A (BioGRID) [PMID 28431233]; MIR31 (BioGRID) [PMID 28431233]; MIR34A (BioGRID) [PMID 28431233]; MIR34B (BioGRID) [PMID 28431233]; MIR429 (BioGRID) [PMID 28431233]; MIR451A (BioGRID) [PMID 28431233]; MIR7-2 (BioGRID) [PMID 28431233]; MIR7-3 (BioGRID) [PMID 28431233].
AQR interacts with MIR92A2 (BioGRID) [PMID 28431233]; MIRLET7A1 (BioGRID) [PMID 28431233]; MIRLET7A2 (BioGRID) [PMID 28431233]; MIRLET7A3 (BioGRID) [PMID 28431233]; MIRLET7D (BioGRID) [PMID 28431233]; MIRLET7E (BioGRID) [PMID 28431233]; MIRLET7G (BioGRID) [PMID 28431233]; MIRLET7I (BioGRID) [PMID 28431233]; MST1R (IntAct/BioGRID) [PMID 35384245]; MYC (BioGRID) [PMID 29467282]; MYCN (BioGRID) [PMID 35013218]; NCBP2 (BioGRID) [PMID 29395067]; NCBP3 (IntAct) [PMID 32960270]; NKAP (BioGRID) [PMID 33961781]; NKAPD1 (IntAct/BioGRID) [PMID 28514442, 33961781]; NPDC1 (BioGRID) [PMID 33961781]; NR2C2 (BioGRID) [PMID 30463901]; NTRK1 (BioGRID) [PMID 25921289]; NUP42 (BioGRID) [PMID 33961781]; NXF1 (BioGRID) [PMID 22658674]; OBSL1 (BioGRID) [PMID 24711643]; ODF2 (IntAct) [PMID 35709258]; PABPC5 (BioGRID) [PMID 33961781]; PARP1 (BioGRID) [PMID 35013556]; PDCD4 (BioGRID) [PMID 29395067].
AQR interacts with PLEKHA4 (BioGRID) [PMID 31091453]; PLRG1 (IntAct/BioGRID) [PMID 28502770, 28514442, 33961781]; PNN (IntAct/BioGRID) [PMID 28514442, 33961781]; PPIE (IntAct/DIP/BioGRID) [PMID 24981860, 25599396, 26186194, 26344197, 27684187, 28514442 and 1 more]; PPIL1 (IntAct/BioGRID) [PMID 28502770, 33961781]; PPP4R1 (BioGRID) [PMID 26344197]; PQBP1 (IntAct/BioGRID) [PMID 22365833]; PRC1 (BioGRID) [PMID 31586073]; PRKRIP1 (IntAct) [PMID 28502770]; PRMT1 (BioGRID) [PMID 34728620]; PRPF19 (IntAct/BioGRID) [PMID 24304693, 28502770, 28514442, 29395067, 33961781, 35271311]; PRPF8 (IntAct/BioGRID) [PMID 24304693, 28502770, 28515276, 34079125]; RALY (BioGRID) [PMID 33961781]; RALYL (BioGRID) [PMID 26186194]; RBBP4 (BioGRID) [PMID 35831314]; RBM22 (IntAct/BioGRID) [PMID 22365833, 28502770]; RBM39 (BioGRID) [PMID 28302793, 35271311]; RBM4 (IntAct/BioGRID) [PMID 22365833]; RBM8A (IntAct) [PMID 28502770]; RHOBTB2 (BioGRID) [PMID 31871319]; RNF2 (BioGRID) [PMID 24457600]; RNF4 (BioGRID) [PMID 29180619]; RNGTT (BioGRID) [PMID 29395067]; RNPS1 (BioGRID) [PMID 33961781]; RTCB (BioGRID) [PMID 35271311].
AQR interacts with SF3A1 (BioGRID) [PMID 35271311]; SF3A2 (BioGRID) [PMID 26344197]; SF3B1 (IntAct/DIP) [PMID 25599396]; SHMT2 (BioGRID) [PMID 22658674]; SIRT6 (BioGRID) [PMID 34244565]; SIRT7 (BioGRID) [PMID 22586326]; SLU7 (IntAct) [PMID 28502770]; SMG7 (BioGRID) [PMID 29395067]; SNCA (BioGRID) [PMID 36634849]; SNIP1 (IntAct/BioGRID) [PMID 26186194, 28514442, 30404004, 33961781]; SNRNP200 (IntAct) [PMID 28502770]; SNRNP40 (IntAct/BioGRID) [PMID 26186194, 28502770, 33961781]; SNRNP70 (BioGRID) [PMID 29802200]; SNRPA (BioGRID) [PMID 35271311]; SNRPA1 (IntAct/BioGRID) [PMID 26186194, 28502770, 28514442, 33961781]; SNRPB (IntAct/BioGRID) [PMID 28502770, 33961781, 35271311]; SNRPB2 (IntAct/BioGRID) [PMID 28502770, 33961781]; SNRPD1 (IntAct) [PMID 28502770]; SNRPD2 (IntAct) [PMID 28502770]; SNRPD3 (IntAct/BioGRID) [PMID 28502770, 33961781]; SNRPE (IntAct/BioGRID) [PMID 28502770, 28514442, 33961781]; SNRPF (IntAct/BioGRID) [PMID 28502770, 28514442, 33961781, 35271311]; SNRPG (IntAct/BioGRID) [PMID 28502770, 28514442, 33961781]; SNRPGP15 (IntAct) [PMID 28514442]; SNRPN (IntAct/BioGRID) [PMID 28514442, 33961781].
AQR interacts with SNW1 (IntAct/BioGRID) [PMID 20467437, 28502770, 33961781]; SRC (IntAct/BioGRID) [PMID 31980649]; SRRM2 (IntAct) [PMID 28502770]; SRSF3 (BioGRID) [PMID 33961781]; SRSF6 (BioGRID) [PMID 33961781]; SRSF7 (BioGRID) [PMID 33961781]; SSRP1 (BioGRID) [PMID 35271311]; STAU1 (BioGRID) [PMID 30948266]; SUPT5H (BioGRID) [PMID 29395067]; SUZ12 (BioGRID) [PMID 24457600, 27634302]; SYF2 (IntAct/BioGRID) [PMID 28502770, 28514442, 33961781]; TAF15 (BioGRID) [PMID 29884807]; TFIP11 (IntAct) [PMID 24304693]; TIPARP (BioGRID) [PMID 35439318]; TLK2 (IntAct) [PMID 33323470]; TRIM50 (BioGRID) [PMID 28431233]; TRIM67 (BioGRID) [PMID 36215168]; TSSC4 (IntAct/BioGRID) [PMID 26186194, 28514442, 28561026, 33961781]; UBR5 (BioGRID) [PMID 31365120]; USB1 (IntAct/BioGRID) [PMID 26186194, 28514442, 33961781]; USP28 (IntAct/BioGRID) [PMID 19615732]; VIRMA (BioGRID) [PMID 29507755]; WDR77 (IntAct/BioGRID) [PMID 22365833]; WDR83 (IntAct/BioGRID) [PMID 22365833, 26186194, 28514442, 33961781]; XAB2 (IntAct/DIP/BioGRID) [PMID 24981860, 25599396, 26344197, 28502770].
AQR interacts with XRN2 (BioGRID) [PMID 29395067]; YJU2 (IntAct/BioGRID) [PMID 26186194, 28514442, 33961781]; YJU2B (BioGRID) [PMID 33961781]; YWHAG (IntAct/BioGRID) [PMID 36931259]; YWHAH (IntAct/BioGRID) [PMID 36931259]; ZC3H11A (BioGRID) [PMID 33961781]; ZC3H18 (IntAct/BioGRID) [PMID 28514442, 29298432, 33961781]; ZCCHC10 (BioGRID) [PMID 33961781]; ZNF830 (IntAct/DIP/BioGRID) [PMID 22365833, 24981860, 25599396, 26627737]; ZRANB1 (BioGRID) [PMID 35944360].
AQR is in a complex with ACIN1 (CORUM) [PMID 12226669]; ALYREF (CORUM) [PMID 11991638, 12226669]; BCAS2 (CORUM) [PMID 12226669]; BUD13 (CORUM) [PMID 12226669]; BUD31 (CORUM) [PMID 12226669]; CACTIN (CORUM) [PMID 11991638, 12226669]; CD2BP2 (CORUM) [PMID 12226669]; CDC40 (CORUM) [PMID 11991638, 12226669]; CDC5L (CORUM) [PMID 11991638, 12226669]; CDK12 (CORUM) [PMID 12226669]; CFAP20 (CORUM) [PMID 12226669]; CIRBP (CORUM) [PMID 12226669]; CPSF6 (CORUM) [PMID 12226669]; CRNKL1 (CORUM) [PMID 11991638, 12226669]; CTNNBL1 (CORUM) [PMID 12226669]; CWC15 (CORUM) [PMID 11991638, 12226669]; CWC22 (CORUM) [PMID 11991638, 12226669]; CWC27 (CORUM) [PMID 11991638]; DDX17 (CORUM) [PMID 12226669]; DDX23 (CORUM) [PMID 11991638, 12226669]; DDX39B (CORUM) [PMID 12226669]; DDX3X (CORUM) [PMID 12226669]; DDX41 (CORUM) [PMID 11991638, 12226669]; DDX46 (CORUM) [PMID 12226669]; DDX5 (CORUM) [PMID 11991638, 12226669].
AQR is in a complex with DHX15 (CORUM) [PMID 12226669]; DHX16 (CORUM) [PMID 12226669]; DHX35 (CORUM) [PMID 11991638]; DHX38 (CORUM) [PMID 11991638, 12226669]; DHX8 (CORUM) [PMID 11991638, 12226669]; DHX9 (CORUM) [PMID 12226669]; DNAJC8 (CORUM) [PMID 12226669]; EFTUD2 (CORUM) [PMID 11991638, 12226669]; EIF4A3 (CORUM) [PMID 11991638, 12226669]; ESS2 (CORUM) [PMID 11991638, 12226669]; FRG1 (CORUM) [PMID 11991638]; GPATCH1 (CORUM) [PMID 11991638]; HNRNPA1 (CORUM) [PMID 11991638]; HNRNPA2B1 (CORUM) [PMID 11991638]; HNRNPA3 (CORUM) [PMID 11991638]; HNRNPC (CORUM) [PMID 11991638]; HNRNPF (CORUM) [PMID 11991638]; HNRNPH1 (CORUM) [PMID 11991638]; HNRNPK (CORUM) [PMID 11991638]; HNRNPM (CORUM) [PMID 11991638]; HNRNPR (CORUM) [PMID 11991638]; HNRNPU (CORUM) [PMID 11991638]; HTATSF1 (CORUM) [PMID 12226669]; IGF2BP3 (CORUM) [PMID 12226669]; IK (CORUM) [PMID 12226669].
AQR is in a complex with ISY1 (IntAct/CORUM) [PMID 11991638, 12226669, 14681455, 25599396, 37165190, 37369199]; LSM2 (CORUM) [PMID 11991638, 12226669]; LSM3 (CORUM) [PMID 11991638, 12226669]; LSM4 (CORUM) [PMID 12226669]; LSM6 (CORUM) [PMID 12226669]; LSM7 (CORUM) [PMID 12226669]; LUC7L3 (CORUM) [PMID 12226669]; MAGOH (CORUM) [PMID 11991638, 12226669]; MFAP1 (CORUM) [PMID 12226669]; MOV10 (CORUM) [PMID 12226669]; MTREX (CORUM) [PMID 11991638, 12226669]; NCBP1 (CORUM) [PMID 12226669]; NCBP2 (CORUM) [PMID 12226669]; NUDT21 (CORUM) [PMID 12226669]; PABPC1 (CORUM) [PMID 11991638, 12226669]; PAXBP1 (CORUM) [PMID 12226669]; PLRG1 (CORUM) [PMID 11991638, 12226669]; PNN (CORUM) [PMID 11991638]; PPIE (IntAct/CORUM) [PMID 11991638, 12226669, 14681455, 25599396, 37165190, 37369199]; PPIH (CORUM) [PMID 12226669]; PPIL1 (CORUM) [PMID 11991638, 12226669]; PPIL2 (CORUM) [PMID 12226669]; PPIL3 (CORUM) [PMID 11991638, 12226669]; PPM1G (CORUM) [PMID 12226669]; PPWD1 (CORUM) [PMID 11991638, 12226669].
AQR is in a complex with PRP4K (CORUM) [PMID 11991638, 12226669]; PRPF18 (CORUM) [PMID 12226669]; PRPF19 (CORUM) [PMID 11991638, 12226669]; PRPF3 (CORUM) [PMID 12226669]; PRPF31 (CORUM) [PMID 12226669]; PRPF4 (CORUM) [PMID 12226669]; PRPF40A (CORUM) [PMID 12226669]; PRPF6 (CORUM) [PMID 11991638, 12226669]; PRPF8 (CORUM) [PMID 11991638, 12226669]; PUF60 (CORUM) [PMID 12226669]; RALY (CORUM) [PMID 11991638]; RBM15 (CORUM) [PMID 12226669]; RBM17 (CORUM) [PMID 12226669]; RBM22 (CORUM) [PMID 11991638, 12226669]; RBM25 (CORUM) [PMID 12226669]; RBM39 (CORUM) [PMID 12226669]; RBM8A (CORUM) [PMID 11991638, 12226669]; RBMX (CORUM) [PMID 11991638]; RNPS1 (CORUM) [PMID 12226669]; SART1 (CORUM) [PMID 11991638, 12226669]; SF1 (CORUM) [PMID 12226669]; SF3A1 (CORUM) [PMID 11991638, 12226669]; SF3A2 (CORUM) [PMID 11991638, 12226669]; SF3A3 (CORUM) [PMID 11991638, 12226669]; SF3B1 (CORUM) [PMID 11991638, 12226669].
AQR is in a complex with SF3B2 (CORUM) [PMID 11991638, 12226669]; SF3B3 (CORUM) [PMID 11991638, 12226669]; SF3B4 (CORUM) [PMID 12226669]; SF3B6 (CORUM) [PMID 12226669]; SLU7 (CORUM) [PMID 11991638, 12226669]; SMNDC1 (CORUM) [PMID 12226669]; SMU1 (CORUM) [PMID 12226669]; SNRNP200 (CORUM) [PMID 11991638, 12226669]; SNRNP27 (CORUM) [PMID 12226669]; SNRNP40 (CORUM) [PMID 11991638, 12226669]; SNRNP70 (CORUM) [PMID 12226669]; SNRPA (CORUM) [PMID 12226669]; SNRPA1 (CORUM) [PMID 11991638, 12226669]; SNRPB (CORUM) [PMID 11991638, 12226669]; SNRPB2 (CORUM) [PMID 11991638, 12226669]; SNRPC (CORUM) [PMID 12226669]; SNRPD1 (CORUM) [PMID 11991638, 12226669]; SNRPD2 (CORUM) [PMID 11991638, 12226669]; SNRPD3 (CORUM) [PMID 11991638, 12226669]; SNRPE (CORUM) [PMID 11991638, 12226669]; SNRPF (CORUM) [PMID 11991638, 12226669]; SNRPG (CORUM) [PMID 11991638, 12226669]; SNU13 (CORUM) [PMID 12226669]; SNW1 (CORUM) [PMID 11991638, 12226669]; SPEN (CORUM) [PMID 12226669].
AQR is in a complex with SRRM1 (CORUM) [PMID 11991638, 12226669]; SRRM2 (CORUM) [PMID 11991638, 12226669]; SRRT (CORUM) [PMID 12226669]; SRSF1 (CORUM) [PMID 11991638, 12226669]; SRSF11 (CORUM) [PMID 12226669]; SRSF2 (CORUM) [PMID 12226669]; SRSF3 (CORUM) [PMID 12226669]; SRSF4 (CORUM) [PMID 12226669]; SRSF5 (CORUM) [PMID 12226669]; SRSF6 (CORUM) [PMID 12226669]; SRSF7 (CORUM) [PMID 12226669]; SRSF9 (CORUM) [PMID 12226669]; SYF2 (CORUM) [PMID 11991638, 12226669]; SYNCRIP (CORUM) [PMID 11991638]; TCERG1 (CORUM) [PMID 12226669]; TFIP11 (CORUM) [PMID 11991638, 12226669]; THOC1 (CORUM) [PMID 12226669]; THOC2 (CORUM) [PMID 12226669]; THOC3 (CORUM) [PMID 12226669]; THOC5 (CORUM) [PMID 12226669]; THOC6 (CORUM) [PMID 12226669]; THOC7 (CORUM) [PMID 12226669]; TRA2B (CORUM) [PMID 12226669]; TRIR (CORUM) [PMID 12226669]; TXNL4A (CORUM) [PMID 12226669].
AQR is in a complex with U2AF1 (CORUM) [PMID 11991638, 12226669]; U2AF2 (CORUM) [PMID 12226669]; U2SURP (CORUM) [PMID 12226669]; USP39 (CORUM) [PMID 12226669]; VIRMA (CORUM) [PMID 12226669]; WBP11 (CORUM) [PMID 12226669]; WDR83 (CORUM) [PMID 11991638]; WTAP (CORUM) [PMID 12226669]; XAB2 (IntAct/CORUM) [PMID 11991638, 12226669, 14681455, 25599396, 37165190, 37369199]; ZCCHC8 (CORUM) [PMID 11991638]; ZNF207 (CORUM) [PMID 12226669]; ZNF830 (IntAct) [PMID 14681455, 25599396, 37165190, 37369199].